Organism: Gallus gallus
Source: Gene Ontology annotations
Aspect: biological process
Evidence codes: IEA electronic annotation; ISS sequence or structural similarity

Genes annotated directly (4):
- CEP85 (centrosomal protein 85): involved in, IEA
- CHEK1 (checkpoint kinase 1): involved in, ISS
- NEK2 (NIMA related kinase 2): involved in, IEA
- KIF11 (kinesin family member 11): involved in, IEA

Further genes annotated to more specific terms (2):
- NSFL1C (NSFL1 cofactor)
- UBXN2B (UBX domain protein 2B)

GO term: regulation of mitotic centrosome separation
Any process that modulates the frequency, rate or extent of the separation of duplicated centrosome components at the beginning of mitosis.
Identifier: GO:0046602
Parent terms: is a regulation of cell cycle process
Regulates: regulates mitotic centrosome separation
Child terms with annotated genes: positive regulation of mitotic centrosome separation (2)
